Neofelis nebulosa: curated Gene Ontology annotations
Source: UniProt-GOA
Evidence codes: ISS sequence or structural similarity

T cell costimulation (biological process, GO:0031295)
- CAV1 (Caveolin-1): involved in, ISS

caveola assembly (biological process, GO:0070836)
- CAV2 (Caveolin-2): involved in, ISS PMID:12633858

endoplasmic reticulum organization (biological process, GO:0007029)
- CAV2: involved in, ISS

male meiotic nuclear division (biological process, GO:0007140)
- ASZ1 (Ankyrin repeat, SAM and basic leucine zipper domain-containing protein 1): involved in, ISS

mitochondrion organization (biological process, GO:0007005)
- CAV2: involved in, ISS

negative regulation of cell population proliferation (biological process, GO:0008285)
- TES (Testin): involved in, ISS

negative regulation of endothelial cell proliferation (biological process, GO:0001937)
- CAV2: involved in, ISS

obsolete vesicle docking (biological process, GO:0048278)
- CAV2: involved in, ISS PMID:12743374

positive chemotaxis (biological process, GO:0050918)
- MET (Hepatocyte growth factor receptor): involved in, ISS

positive regulation of dopamine receptor signaling pathway (biological process, GO:0060161)
- CAV2: involved in, ISS PMID:15569306

positive regulation of endothelial cell chemotaxis (biological process, GO:2001028)
- MET: involved in, ISS

receptor internalization (biological process, GO:0031623)
- CAV1: involved in, ISS

semaphorin-plexin signaling pathway (biological process, GO:0071526)
- MET: involved in, ISS

skeletal muscle fiber development (biological process, GO:0048741)
- CAV2: involved in, ISS

spermatogenesis (biological process, GO:0007283)
- ASZ1: involved in, ISS

transposable element silencing (biological process, GO:0010526)
- ASZ1: involved in, ISS

vesicle fusion (biological process, GO:0006906)
- CAV2: involved in, ISS PMID:12743374

D1 dopamine receptor binding (molecular function, GO:0031748)
- CAV2: enables, ISS PMID:15569306

NADH dehydrogenase (ubiquinone) activity (molecular function, GO:0008137)
- MT-ND4L (NADH-ubiquinone oxidoreductase chain 4L): enables, ISS

oxysterol binding (molecular function, GO:0008142)
- CAV1: enables, ISS

zinc ion binding (molecular function, GO:0008270)
- TES: enables, ISS

FAR/SIP/STRIPAK complex (cellular component, GO:0090443)
- CTTNBP2 (Cortactin-binding protein 2): part of, ISS

caveola (cellular component, GO:0005901)
- CAV2: located in, ISS PMID:15703204
- CAV1: located in, ISS

cytoplasm (cellular component, GO:0005737)
- TES: located in, ISS
- CAV1: located in, ISS

dendritic spine (cellular component, GO:0043197)
- CTTNBP2: located in, ISS

endosome (cellular component, GO:0005768)
- CAV1: located in, ISS

membrane raft (cellular component, GO:0045121)
- CAV1: located in, ISS

mitochondrial inner membrane (cellular component, GO:0005743)
- MT-ND4L: located in, ISS

perinuclear region of cytoplasm (cellular component, GO:0048471)
- CAV2: located in, ISS PMID:18081315

pi-body (cellular component, GO:0071546)
- ASZ1: located in, ISS

plasma membrane (cellular component, GO:0005886)
- CAV1: located in, ISS

plasma membrane raft (cellular component, GO:0044853)
- CAV2: located in, ISS PMID:15569306

respiratory chain complex I (cellular component, GO:0045271)
- MT-ND4L: part of, ISS
